Organism: Danio rerio
Source: ZFIN single-gene phenotypes, by affected structure or process (part 2 of 2)
Aspect: zebrafish anatomy

Genes whose perturbation gives this phenotype, continued:
- nol10: (hypoplastic) nol10<hi2806Tg/hi2806Tg> ZDB-PUB-040708-1; (quality) nol10<hi2806Tg> ZDB-PUB-060503-2
- nolc1 (nucleolar and coiled-body phosphoprotein 1): (malformed) WT + MO1-nolc1 + MO2-nolc1 ZDB-PUB-120202-16; (quality) nolc1<hi4050Tg> ZDB-PUB-060503-2
- nop10: (quality) nop10<hi2578Tg> ZDB-PUB-060503-2; (immature) nop10<hi2578Tg/hi2578Tg> ZDB-PUB-110920-38; (hypoplastic) nop10<hi2578Tg/hi2578Tg> ZDB-PUB-040708-1
- nop14: (hypoplastic) nop14<hi63Tg/hi63Tg> ZDB-PUB-040708-1
- nop58: (hypoplastic) nop58<hi3118Tg/hi3118Tg> ZDB-PUB-040708-1; (quality) nop58<hi3118Tg> ZDB-PUB-060503-2
- nor: (quality) nor<m264> (AB) ZDB-PUB-060503-2
- nucleolin: (quality) ncl<hi2078Tg> ZDB-PUB-060503-2; (hypoplastic) ncl<hi2078Tg/hi2078Tg> ZDB-PUB-040708-1
- nup205: (quality) nup205<hi2352Tg> ZDB-PUB-060503-2; (quality) nup205<hi2720Tg> ZDB-PUB-060503-2; (quality) nup205<hi2992Tg> ZDB-PUB-060503-2; 2 more
- nup88: (morphology) nup88<sa2206/sa2206> (AB) ZDB-PUB-181215-9
- nup93: (hypoplastic) nup93<hi4Tg/hi4Tg> ZDB-PUB-040708-1
- odc1: (hypoplastic) odc1<hi1841bTg/hi1841bTg> ZDB-PUB-040708-1
- oprd1b: (enteric neuron decreased amount) em2Tg + CRISPR1-oprd1b ZDB-PUB-240530-4; (enteric neuron increased amount) em2Tg + CRISPR1-oprd1b ZDB-PUB-240530-4
- oprl1: (enteric neuron increased amount) em2Tg + CRISPR1-oprl1 ZDB-PUB-240530-4; (enteric neuron decreased amount) em2Tg + CRISPR1-oprl1 ZDB-PUB-240530-4
- paf1: (quality) paf1<hi3789Tg> ZDB-PUB-060503-2
- pals1a: (decreased size) pals1a<m520/m520>; s854Tg ZDB-PUB-070726-15
- pam: (edematous) pam<mbg5/mbg5> ZDB-PUB-180316-2; (cystic) pam<mbg5/mbg5> ZDB-PUB-180316-2; (edematous) pam<mbg10/+>; pam<mbg5/+> ZDB-PUB-180316-2; 1 more
- pard6gb: (malformed) pard6gb<s441/s441> ZDB-PUB-081001-10
- pes1 (pescadillo ribosomal biogenesis factor 1): (quality) pes<hi2Tg> (AB) ZDB-PUB-060503-2; (hypoplastic) pes<hi2Tg/hi2Tg> ZDB-PUB-040708-1; (decreased size) pes<hi2Tg/hi2Tg> ZDB-PUB-970207-3
- phf5a: (hypoplastic) phf5a<hi1373Tg/hi1373Tg> ZDB-PUB-040708-1
- pho (phoenix): (flattened) pho<hi43Tg/hi43Tg> ZDB-PUB-991102-1; (hypoplastic) pho<hi43Tg/hi43Tg> ZDB-PUB-040708-1; (quality) pho<hi43Tg> ZDB-PUB-060503-2
- pie: (quality) pie<m497> (AB) ZDB-PUB-060503-2
- pkd2: (edematous) WT + MO3-pkd2 ZDB-PUB-110609-54
- polb: (quality) polb<hi3512cTg> ZDB-PUB-060503-2; (hypoplastic) polb<hi3512cTg/hi3512cTg> ZDB-PUB-040708-1
- polr1c: (quality) polr1c<hi1883Tg> ZDB-PUB-060503-2; (quality) polr1c<hi1124Tg> ZDB-PUB-060503-2; (hypoplastic) polr1c<hi1124Tg/hi1124Tg> ZDB-PUB-040708-1
- polr1d: (quality) polr1d<hi2393Tg> ZDB-PUB-060503-2; (hypoplastic) polr1d<hi2393Tg/hi2393Tg> ZDB-PUB-040708-1
- polr1f: (hypoplastic) polr1f<hi2573aTg/hi2573aTg> ZDB-PUB-040708-1; (quality) polr1f<hi2573aTg> ZDB-PUB-060503-2
- polr3f: (quality) polr3f<hi1942Tg> ZDB-PUB-060503-2; (hypoplastic) polr3f<hi1942Tg/hi1942Tg> ZDB-PUB-040708-1; (quality) polr3f<hi3290bTg> ZDB-PUB-060503-2
- pparab: (increased amount) pparab<ecn4/ecn4> ZDB-PUB-200728-21; (triglyceride increased amount) pparab<ecn4/ecn4> ZDB-PUB-200728-21
- ppm1kb: (malformed) AB + MO1-ppm1kb ZDB-PUB-070330-30
- ppp1r12a: (endodermal cell disorganized) ppp1r12a<sq181/sq181>; s854Tg (AB) ZDB-PUB-080915-1
- prdm5: (hypoplastic) prdm5<hi61Tg/hi61Tg> ZDB-PUB-040708-1
- prox1a: (edematous) prox1a<i278/i278> ZDB-PUB-191001-3
- prpf3: (hypoplastic) prpf3<hi2791Tg/hi2791Tg> ZDB-PUB-040708-1; (quality) prpf3<hi2791Tg> ZDB-PUB-060503-2
- psmb1: (quality) psmb1<hi2939Tg> ZDB-PUB-060503-2; (hypoplastic) psmb1<hi2939Tg/hi2939Tg> ZDB-PUB-040708-1
- psmc6: (quality) psmc6<hi3593Tg> ZDB-PUB-060503-2; (hypoplastic) psmc6<hi3593Tg/hi3593Tg> ZDB-PUB-040708-1
- puo: (quality) puo<cm22> ZDB-PUB-060503-2
- qars1: (quality) qars1<hi2216Tg> ZDB-PUB-060503-2; (hypoplastic) qars1<hi2216Tg/hi2216Tg> ZDB-PUB-040708-1
- rad21a: (peristalsis decreased process quality) WT + MO4-rad21a ZDB-PUB-150113-12
- rae1: (quality) rae1<hi1951Tg> ZDB-PUB-060503-2; (hypoplastic) rae1<hi1951Tg/hi1951Tg> ZDB-PUB-040708-1
- rag1 (recombination activating 1): (increased amount) rag1<t26683/t26683> ZDB-PUB-170301-5
- raptor: (decreased size) WT + MO1-raptor ZDB-PUB-070210-1
- rbm19: (hypoplastic) rbm19<hi2329aTg/hi2329aTg> ZDB-PUB-040708-1; (decreased size) rbm19<fw07g/fw07g> (TL) ZDB-PUB-030728-19; (quality) rbm19<fw07g/fw07g> ZDB-PUB-060503-2; 1 more
- rbm42: (quality) rbm42<hi2735aTg> ZDB-PUB-060503-2; (hypoplastic) rbm42<hi2735aTg/hi2735aTg> ZDB-PUB-040708-1
- rcl1: (hypoplastic) rcl1<hi2452Tg/hi2452Tg> ZDB-PUB-040708-1; (quality) rcl1<hi2452Tg> ZDB-PUB-060503-2
- ret: (lacks all parts of type enteric neuron) em2Tg + CRISPR4-ret ZDB-PUB-240530-4; (enteric neuron decreased amount) AB + MO2-ret ZDB-PUB-190411-10; (neuron neural crest derived absent) ret<hu2846/hu2846> ZDB-PUB-161203-14; 3 more
- rfx2: (symmetry) WT + MO2-rfx2 ZDB-PUB-120112-1
- rnf113a: (hypoplastic) rnf113a<hi3013Tg/hi3013Tg> ZDB-PUB-040708-1; (quality) rnf113a<hi3013Tg> ZDB-PUB-060503-2
- rnf2: (decreased distribution) rnf2<ihb806/ihb806> (AB) ZDB-PUB-220921-1; (neuron decreased amount) rnf2<ihb806/ihb806> (AB) ZDB-PUB-220921-1; (decreased distribution) rnf2<ihb806/ihb806>; ihb807Tg (AB) ZDB-PUB-220921-1; 1 more
- rngtt: (hypoplastic) rngtt<hi3112bTg/hi3112bTg> ZDB-PUB-040708-1; (quality) rngtt<hi3112bTg> ZDB-PUB-060503-2
- rpl11 (ribosomal protein L11): (quality) rpl11<hi3820bTg> ZDB-PUB-060503-2; (hypoplastic) rpl11<hi3820bTg/hi3820bTg> ZDB-PUB-040708-1; (absent) rpl11<hi3820bTg/hi3820bTg> ZDB-PUB-171212-7; 2 more
- rpl12: (hypoplastic) rpl12<hi3076Tg/hi3076Tg> ZDB-PUB-040708-1; (quality) rpl12<hi3076Tg> ZDB-PUB-060503-2
- rpl13: (hypoplastic) rpl13<hi1016Tg/hi1016Tg> ZDB-PUB-040708-1
- rpl19: (hypoplastic) rpl19<hi1987Tg/hi1987Tg> ZDB-PUB-040708-1; (quality) rpl19<hi1987Tg> ZDB-PUB-060503-2
- rpl24: (hypoplastic) rpl24<hi1284Tg/hi1284Tg> ZDB-PUB-040708-1
- rpl28: (hypoplastic) rpl28<hi3893Tg/hi3893Tg> ZDB-PUB-040708-1; (quality) rpl28<hi3893Tg> ZDB-PUB-060503-2
- rpl3: (hypoplastic) rpl3<hi2437Tg/hi2437Tg> ZDB-PUB-040708-1
- rpl36: (hypoplastic) rpl36<hi1807Tg/hi1807Tg> ZDB-PUB-040708-1
- rpl6: (hypoplastic) rpl6<hi3655bTg/hi3655bTg> ZDB-PUB-040708-1
- rpl7: (hypoplastic) rpl7<hi1061Tg/hi1061Tg> ZDB-PUB-040708-1
- rpl9: (quality) rpl9<hi1422Tg> ZDB-PUB-060503-2; (hypoplastic) rpl9<hi1422Tg/hi1422Tg> ZDB-PUB-040708-1
- rplp1: (quality) rplp1<hi3988Tg> ZDB-PUB-060503-2; (quality) rplp1<hi3653bTg> ZDB-PUB-060503-2; (hypoplastic) rplp1<hi1444Tg/hi1444Tg> ZDB-PUB-040708-1
- rprd1b: (quality) rprd1b<hi3400Tg> ZDB-PUB-060503-2; (hypoplastic) rprd1b<hi3400Tg/hi3400Tg> ZDB-PUB-040708-1
- rps11: (quality) rps11<hi2799Tg> ZDB-PUB-060503-2; (hypoplastic) rps11<hi2799Tg/hi2799Tg> ZDB-PUB-040708-1
- rps12: (hypoplastic) rps12<hi1227Tg/hi1227Tg> ZDB-PUB-040708-1
- rps15: (hypoplastic) rps15<hi2430Tg/hi2430Tg> ZDB-PUB-040708-1
- rps18: (hypoplastic) rps18<hi1026Tg/hi1026Tg> ZDB-PUB-040708-1
- rps29: (hypoplastic) rps29<hi2903Tg/hi2903Tg> ZDB-PUB-040708-1
- rps5: (hypoplastic) rps5<hi577bTg/hi577bTg> ZDB-PUB-040708-1
- rps6ka3a: (decreased size) WT + MO1-rps6ka3a ZDB-PUB-070210-1; (poorly differentiated) WT + MO1-rps6ka3a ZDB-PUB-070210-1
- rps7: (hypoplastic) rps7<hi1034bTg/hi1034bTg> ZDB-PUB-040708-1
- rps8a: (hypoplastic) rps8a<hi1974Tg/hi1974Tg> ZDB-PUB-040708-1
- rpsa: (quality) rpsa<hi1479Tg> ZDB-PUB-060503-2; (hypoplastic) rpsa<hi1479Tg/hi1479Tg> ZDB-PUB-040708-1
- rrp1: (quality) rrp1<hi2705aTg> ZDB-PUB-060503-2; (quality) rrp1<hi2689Tg> ZDB-PUB-060503-2; (hypoplastic) rrp1<hi2689Tg/hi2689Tg> ZDB-PUB-040708-1
- ruvbl2: (quality) ruvbl2<fw039k/fw039k> ZDB-PUB-060503-2
- saa: (decreased amount) saa<rdu60/rdu60> ZDB-PUB-190308-22
- sars1: (quality) sars1<hi3817Tg> ZDB-PUB-060503-2; (hypoplastic) sars1<hi3817Tg/hi3817Tg> ZDB-PUB-040708-1
- scarb2a: (hypoplastic) scarb2a<hi1463Tg/hi1463Tg> ZDB-PUB-040708-1; (quality) scarb2a<hi2715Tg> ZDB-PUB-060503-2
- sdad1: (hypoplastic) sdad1<hi297Tg/hi297Tg> ZDB-PUB-040708-1; (quality) sdad1<hi297Tg> ZDB-PUB-060503-2
- sec61a1a: (hypoplastic) sec61a1a<hi1058Tg/hi1058Tg> ZDB-PUB-040708-1; (quality) sec61a1a<hi2839bTg> ZDB-PUB-060503-2
- selenoh: (quality) selenoh<hi2737Tg> ZDB-PUB-060503-2; (hypoplastic) selenoh<hi2737Tg/hi2737Tg> ZDB-PUB-040708-1; (decreased size) selenoh<hi2737Tg/hi2737Tg> ZDB-PUB-160903-3
- sema3c: (innervation disrupted) WT + MO1-sema3c ZDB-PUB-150404-3
- sema3d: (innervation disrupted) WT + MO3-sema3d ZDB-PUB-150404-3
- setdb2: (mislocalised radially) WT + MO2-setdb2 ZDB-PUB-110128-11; (centered) WT + MO2-setdb2 ZDB-PUB-110128-11; (mislocalised radially) WT + MO1-setdb2 ZDB-PUB-110128-11; 1 more
- sf1: (hypoplastic) sf1<hi3282Tg/hi3282Tg> ZDB-PUB-040708-1
- sf3b4: (hypoplastic) sf3b4<hi1159Tg/hi1159Tg> ZDB-PUB-040708-1
- sh3pxd2aa: (enteric neuron decreased amount) AB + MO4-sh3pxd2aa ZDB-PUB-190411-10
- si:ch211-114c12.2: (quality) si:ch211-114c12.2<hi2911bTg> ZDB-PUB-060503-2; (hypoplastic) si:ch211-114c12.2<hi37Tg/hi37Tg> ZDB-PUB-040708-1; (quality) si:ch211-114c12.2<hi37Tg> ZDB-PUB-060503-2
- skp1: (hypoplastic) skp1<hi3970Tg/hi3970Tg> ZDB-PUB-040708-1; (quality) skp1<hi3970Tg> ZDB-PUB-060503-2
- slc25a17: (decreased amount) WT + MO2-slc25a17 ZDB-PUB-190613-5
- slc25a24l: (quality) slc25a24l<hi4063bTg> ZDB-PUB-060503-2; (hypoplastic) slc25a24l<hi4063bTg/hi4063bTg> ZDB-PUB-040708-1
- slc25a5: (hypoplastic) slc25a5<hi526aTg/hi526aTg> ZDB-PUB-040708-1; (quality) slc25a5<hi526aTg> ZDB-PUB-060503-2
- slc8a4a (solute carrier family 8 member 4a): (mislocalised) TL + MO1-slc8a4a ZDB-PUB-070504-2; (mislocalised) TL + MO2-slc8a4a ZDB-PUB-070504-2
- smarca5: (hypoplastic) smarca5<hi550Tg/hi550Tg> ZDB-PUB-040708-1; (quality) smarca5<hi550Tg> ZDB-PUB-060503-2
- smc4: (hypoplastic) smc4<hi1143Tg/hi1143Tg> ZDB-PUB-040708-1
- smn1: (constricted) smn1<fh229/fh229> ZDB-PUB-140903-6
- smo: (decreased diameter) smo<b641/b641>; gz15Tg ZDB-PUB-210605-13
- snrpc: (hypoplastic) snrpc<hi1371Tg/hi1371Tg> ZDB-PUB-040708-1
- sox10: (neutrophil increased amount) sox10<t3/t3> ZDB-PUB-220211-11; (establishment of endothelial intestinal barrier decreased process quality) sox10<t3/t3> ZDB-PUB-220211-11; (neutrophil migration decreased rate) sox10<t3/t3> ZDB-PUB-220211-11; 5 more
- sox9a: (quality) sox9a<hi1134Tg> ZDB-PUB-060503-2
- sst2: (quality) sst<m311> (AB) ZDB-PUB-060503-2
- stac3: (lipid increased amount) stac3<biu103/biu103> (AB) ZDB-PUB-241127-26
- stf: (quality) stf<tz259> ZDB-PUB-060503-2
- stil: (hypoplastic) stil<hi1262Tg/hi1262Tg> ZDB-PUB-040708-1
- stk36: (position) AB + MO1-stk36 + MO4-tp53 ZDB-PUB-090324-16
- stxbp3: (quality) stxbp3<hi2285Tg> ZDB-PUB-060503-2; (hypoplastic) stxbp3<hi2285Tg/hi2285Tg> ZDB-PUB-040708-1
- suds3: (hypoplastic) suds3<hi2639bTg/hi2639bTg> ZDB-PUB-040708-1; (quality) suds3<hi2639bTg> ZDB-PUB-060503-2
- surf1: (decreased size) WT + MO1-surf1 ZDB-PUB-070907-25
- surf6: (hypoplastic) surf6<hi1769Tg/hi1769Tg> ZDB-PUB-040708-1; (quality) surf6<hi1769Tg> ZDB-PUB-060503-2
- taf1b: (quality) taf1b<hi2639aTg> ZDB-PUB-060503-2; (hypoplastic) taf1b<hi2639aTg/hi2639aTg> ZDB-PUB-040708-1
- taf2: (quality) taf2<hi2491Tg> ZDB-PUB-060503-2; (hypoplastic) taf2<hi2491Tg/hi2491Tg> ZDB-PUB-040708-1
- taf7 (TAF7 RNA polymerase II, TATA box binding protein (TBP)-associated factor): (hypoplastic) taf7<hi889Tg/hi889Tg> ZDB-PUB-040708-1
- taf8: (hypoplastic) taf8<hi3079Tg/hi3079Tg> ZDB-PUB-040708-1; (quality) taf8<hi4055Tg> ZDB-PUB-060503-2; (quality) taf8<hi3079Tg> ZDB-PUB-060503-2
- tbx16: (hypoplastic) tbx16<hi2109Tg/hi2109Tg> ZDB-PUB-040708-1; (quality) tbx16<hi2109Tg> ZDB-PUB-060503-2; (malformed) ha01Tg + MO3-tbx16 ZDB-PUB-170629-1; 1 more
- tbxta (T-box transcription factor Ta): (posterior region increased thickness) tbxta<unspecified/unspecified> ZDB-PUB-090106-43
- tcp1: (hypoplastic) tcp1<hi491Tg/hi491Tg> ZDB-PUB-040708-1
- tdgf1: (aplastic) tdgf1<m134/m134> (AB) ZDB-PUB-970228-15; (physical object quality) tdgf1<tz257/tz257> ZDB-PUB-080218-4
- tert: (chromosome, telomeric region decreased length) tert<hu3430/hu3430> (AB) ZDB-PUB-160121-1; (increased amount) tert<hu3430/hu3430> (AB) ZDB-PUB-160121-1; (cell population proliferation decreased occurrence) tert<hu3430/hu3430> (AB) ZDB-PUB-160121-1
- tfap2b: (peristalsis decreased rate) tfap2b<re32/+>; w37Tg ZDB-PUB-220726-22; (enteric neuron decreased amount) tfap2b<re32/re32>; w37Tg ZDB-PUB-220726-22; (peristalsis decreased rate) tfap2b<re32/re32>; w37Tg ZDB-PUB-220726-22; 3 more
- tfr2: (iron(3+) increased amount) tfr2<f6/f6> ZDB-PUB-180614-17
- thoc2 (THO complex 2): (hypoplastic) thoc2<hi3237Tg/hi3237Tg> ZDB-PUB-040708-1; (quality) thoc2<hi3237Tg> ZDB-PUB-060503-2
- ticrr: (hypoplastic) ticrr<hi1573Tg/hi1573Tg> ZDB-PUB-040708-1; (quality) ticrr<hi1573Tg> ZDB-PUB-060503-2; (quality) ticrr<hi3202aTg> ZDB-PUB-060503-2
- timm23a: (hypoplastic) timm23a<hi887Tg/hi887Tg> ZDB-PUB-040708-1
- tlx1: (left side absent) tlx1<cq202/cq202> ZDB-PUB-191106-10; (left side absent) tlx1<cq201/cq201> ZDB-PUB-191106-10
- tonsl: (neutrophil decreased amount) tonsl<b1348/b1348>; i114Tg ZDB-PUB-190219-5; (neutrophil decreased amount) tonsl<b1347/b1347>; i114Tg ZDB-PUB-190219-5
- tp53: (neoplastic) tp53<zy7/+> (AB) ZDB-PUB-100119-13; (neoplastic) tp53<zy7/zy7> (AB) ZDB-PUB-100119-13
- trappc11: (quality) trappc11<hi1532bTg> ZDB-PUB-060503-2; (immature) trappc11<hi1532bTg> ZDB-PUB-110519-27
- trnt1: (hypoplastic) trnt1<hi343Tg/hi343Tg> ZDB-PUB-040708-1; (quality) trnt1<hi1167Tg> ZDB-PUB-060503-2; (quality) trnt1<hi343Tg> ZDB-PUB-060503-2
- tsr2: (quality) tsr2<hi1116aTg> ZDB-PUB-060503-2; (hypoplastic) tsr2<hi1116aTg/hi1116aTg> ZDB-PUB-040708-1
- ttk: (quality) ttk<hi1830Tg> ZDB-PUB-060503-2
- tubg1: (hypoplastic) tubg1<hi3785Tg/hi3785Tg> ZDB-PUB-040708-1; (quality) tubg1<hi3785Tg> ZDB-PUB-060503-2
- ubr4: (enteric neuron decreased amount) AB + MO1-ubr4 ZDB-PUB-190411-10
- ufd1l: (quality) ufd1l<hi3471Tg> ZDB-PUB-060503-2; (hypoplastic) ufd1l<hi3471Tg/hi3471Tg> ZDB-PUB-040708-1
- uhrf1: (morphology) uhrf1<hi272Tg>; gz15aTg ZDB-PUB-150108-8; (quality) uhrf1<hi3020Tg> ZDB-PUB-060503-2; (decreased size) uhrf1<hi272Tg/hi272Tg> ZDB-PUB-070210-27; 3 more
- unm_b1035: (flat) unm_b1035<b1035/b1035> ZDB-PUB-061227-7
- unm_m140: (quality) unm_m140<m140> (AB) ZDB-PUB-060503-2
- unm_m750: (quality) unm_m750<m750> (AB) ZDB-PUB-060503-2
- unm_t30349: (structure) unm_t30349<t30349> (TU) ZDB-PUB-060606-1
- unm_t30350: (structure) unm_t30350<t30350> (TU) ZDB-PUB-060606-1
- unm_t30351: (structure) unm_t30351<t30351> (TU) ZDB-PUB-060606-1
- unm_t30543: (structure) unm_t30543<t30543> (TU) ZDB-PUB-060606-1
- unm_t30544: (flat) unm_t30544<t30544> (TU) ZDB-PUB-060606-1
- unm_t30545: (structure) unm_t30545<t30545> (TU) ZDB-PUB-060606-1
- unm_t30546: (structure) unm_t30546<t30546> (TU) ZDB-PUB-060606-1
- unm_t30587: (structure) unm_t30587<t30587> (TU) ZDB-PUB-060606-1
- unm_t30588: (flat) unm_t30588<t30588> (TU) ZDB-PUB-060606-1
- unm_t30643: (flat) unm_t30643<t30643> (TU) ZDB-PUB-060606-1
- unm_t30644: (flat) unm_t30644<t30644> (TU) ZDB-PUB-060606-1
- unm_t30645: (structure) unm_t30645<t30645> (TU) ZDB-PUB-060606-1
- unm_t30705: (flat) unm_t30705<t30705> (TU) ZDB-PUB-060606-1
- unm_t30706: (flat) unm_t30706<t30706> (TU) ZDB-PUB-060606-1
- unm_t30715: (structure) unm_t30715<t30715> (TU) ZDB-PUB-060606-1
- usp15: (immature) AB + MO1-usp15 ZDB-PUB-100105-30
- utp11: (hypoplastic) utp11<hi2937Tg/hi2937Tg> ZDB-PUB-040708-1; (quality) utp11<hi2937Tg> ZDB-PUB-060503-2
- utp15: (hypoplastic) utp15<hi1370Tg/hi1370Tg> ZDB-PUB-040708-1
- utp25: (hypoplastic) utp25<hi429Tg/hi429Tg> ZDB-PUB-040708-1; (quality) utp25<hi429Tg> ZDB-PUB-060503-2
- vars1: (hypoplastic) vars1<hi558Tg/hi558Tg> ZDB-PUB-040708-1
- vps18: (hypoplastic) vps18<hi2499aTg/hi2499aTg> ZDB-PUB-040708-1
- vps51: (quality) vps51<p9emcf/p9emcf> ZDB-PUB-060503-2
- wdr1: (quality) wdr1<hi1532aTg> ZDB-PUB-060503-2; (filamentous actin aggregated) wdr1<t31103/t31103> ZDB-PUB-190902-21; (hypoplastic) wdr1<hi1532aTg/hi1532aTg> ZDB-PUB-040708-1
- wdr12: (quality) wdr12<hi3120Tg> ZDB-PUB-060503-2; (hypoplastic) wdr12<hi3120Tg/hi3120Tg> ZDB-PUB-040708-1
- wdr33: (quality) wdr33<hi2246Tg> ZDB-PUB-060503-2; (hypoplastic) wdr33<hi2246Tg/hi2246Tg> ZDB-PUB-040708-1
- wdr36: (hypoplastic) wdr36<hi3630aTg/hi3630aTg> ZDB-PUB-040708-1; (quality) wdr36<hi3630aTg> ZDB-PUB-060503-2
- wdr46: (quality) wdr46<hi1451Tg> ZDB-PUB-060503-2; (hypoplastic) wdr46<hi1451Tg/hi1451Tg> ZDB-PUB-040708-1
- wdr55: (quality) wdr55<hi2786bTg> ZDB-PUB-060503-2; (hypoplastic) wdr55<hi2786bTg/hi2786bTg> ZDB-PUB-040708-1
- wdr75: (hypoplastic) wdr75<hi2404Tg/hi2404Tg> ZDB-PUB-040708-1; (quality) wdr75<hi2404Tg> ZDB-PUB-060503-2
- wdr82: (quality) wdr82<hi2914Tg> ZDB-PUB-060503-2; (hypoplastic) wdr82<hi2914Tg/hi2914Tg> ZDB-PUB-040708-1
- yod1: (immature) AB + MO1-yod1 ZDB-PUB-100105-30
- zcchc7: (quality) zcchc7<hi994Tg> ZDB-PUB-060503-2; (hypoplastic) zcchc7<hi994Tg/hi994Tg> ZDB-PUB-020521-9; (hypoplastic) zcchc7<hi994Tg/hi994Tg> ZDB-PUB-040708-1
- zeb1a: (anatomical region spatial pattern) pd24Tg + MO3-zeb1a ZDB-PUB-170105-5; (anatomical region spatial pattern) pd24Tg + MO2-zeb1a ZDB-PUB-170105-5; (peristalsis decreased occurrence) WT + MO4-zeb1a + MO5-zeb1a ZDB-PUB-170105-5
- zic3: (lateralized) AB + MO1-zic3 ZDB-PUB-120202-3
- zmat2: (hypoplastic) zmat2<hi526bTg/hi526bTg> ZDB-PUB-040708-1; (quality) zmat2<hi526bTg> ZDB-PUB-060503-2

Further genes annotated to more specific terms (245):
ace, ache, acta2, aldh1a2, amn, angptl3, apoc2, aqp8a.2, ascl1a, asxl1, atp7a, axin1, bace2, bbs1, bbs5, bhmt, bmp2b, bmp5, bmpr1aa, bms1, bnc2, cald1a, camk2g1, cc2d1a, ccbe1,
cdc6, cdh17, cdt1, cdx4, celsr1a, chd7, chs1, ciao3, cldn15a, cnr1, cnr2, cobll1a, cox17, cubn, cxadr, cxcl12b, cyp2r1, cyp7a1, dab2, dact2, desmb, dhrs9, dis3l2, dldh, dnaaf11,
dnd1, dnmt1, dot1l, dscama, dscamb, dstyk, dtymk, edn1, eed, eif2b3, elp1, epg5, erbb3b, esf1, etfa, etsrp, etv1, fabp2, fbxw4, fgf10a, fgfr2, fgfrl1a, fhl1b, fig4a, flot1a,
flt4, fn1a, foxd3, foxf1, foxp3a, gata5, gdnfa, gfra1a, gh1, ghrl, gin10, gldc, gli2a, glis2b, glw, grik2, gwr, hand2, hba, hdac4, hdac5, hes4, hes6, hexb, hhex,
hif1ab, hnf4a, id2a, ifnlr1, il10, ildr2b, invs, isl2a, jak3, jnr, kifbp, klf4, lrp4, lsr, ltbp3, mab21l2, malat1, mapk10, mapk7, mbnl1, med24, mia2, mir30a, mitfa, mllt10,
mphosph10, mrb, mst1, mtch2, mttp, myd88, myo1b, myoc, myod1, ncln, neurod1, nfe2, nod2, nol9, nom1, npas4l, npc1, nphp1, nphp4, nr1d1, nr1h4, nr3c1, nr5a2, nrg1, nup107,
nup98, pafah1b1b, pax2a, pax3a, pax3b, pax9, pde6d, phox2bb, pik3c3, pikfyve, pllp, polr3b, polr3k, pomca, ppm1g, prickle1a, ptbp1a, ptpn11a, pwp2h, pycr1a, rab11fip5a, rab11fip5b, radil, rmrp, rnpc3,
rufy3, sbds, sdhb, sec13, sec31a, sec31b, septin15, sfrp5, shha, sirt1, slc10a2, slc20a1a, slc25a1a, slc25a37, slc39a11, slx4, smad1, smad5, smc2, smtnl2, snord118a, sos2, sox32, spint2, stat3,
stk11, supv3l1, svep1, tbata, tbl3, tbx20, tbx2a, tcf7l2, tfap2a, tm6sf2b, tnfrsf1a, tp63, tpte, tsc2, tspan4a, tspan6, ttc7a, unc45a, unm_b1006, unm_b1037, unm_b1039, unm_b1074, unm_b1112, unm_b875, unm_b896,
unm_b953, unm_b984, unm_hu202, unm_hu304, urb1, utp3, vangl2, vegfc, vgf, vipb, vmp1, vps33b, vps39, wnt3, wnt9a, wrn, wtip, yap1, zc3h6, zic2a

Phenotype: gut
The alimentary or digestive tract, and associated organs.
Identifier: ZFA:0000112
Synonyms: alimentary canal; enteric tract; gut tube
Parent terms: is a anatomical entity; is a anatomical group; part of digestive system
Child terms with annotated genes: proctodeum (11); esophagus (11); enteric nervous system (58); stomodeum (4); enteric musculature (1); intestine (233); gut epithelium (84); cloaca (31); gut endothelial cell (3)
